ribosomal small subunit biogenesis
Xenopus tropicalis, Gene Ontology annotations

A cellular process that results in the biosynthesis of constituent macromolecules, assembly, and arrangement of constituent parts of a small ribosomal subunit; includes transport to the sites of protein synthesis.

Identifier: GO:0042274
Synonyms: ribosomal small subunit biogenesis and assembly
Parent terms: is a ribonucleoprotein complex biogenesis; part of ribosome biogenesis
Child terms with annotated genes: ribosomal small subunit assembly (7); maturation of SSU-rRNA (43)
Aspect: biological process
Evidence codes: IBA biological aspect of ancestor; IEA electronic annotation; ISS sequence or structural similarity

Genes annotated directly (1):
- ltv1 (LTV1 ribosome biogenesis factor): acts upstream of or within, IEA | involved in, IBA

Genes annotated directly: acts upstream of or within, IEA (8):
ak6, bms1, fcf1, imp4, mettl17, nat10, nob1, rcl1

Genes annotated directly: acts upstream of or within, ISS (6):
nol6, rps19bp1, pno1, rps3a, utp15, ngdn

Genes annotated directly: involved in, IBA (7):
- rps9 (ribosomal protein S9)
- rps12 (ribosomal protein S12)
- rps7 (ribosomal protein S7)
- npm1 (nucleophosmin (nucleolar phosphoprotein B23, numatrin))
- nom1 (nucleolar protein with MIF4G domain 1)
- imp3 (IMP3, U3 small nucleolar ribonucleoprotein)
- surf6 (surfeit 6)

Further genes annotated to more specific terms (43):
abt1 dcaf13 ddx52 dhx37 eral1 kri1 LOC100488585 LOC101733645 LOC116406508 LOC116408633 LOC116408634 lsm6 nol10 nol11 nop14 nop9 pwp2 riok1 riok2 riok3 rpp40 rps13 rps14 rps16 rps19
rps21 rps28 rpsa rrp7a slx9 snu13 srfbp1 tbl3 trmt112 tsr2 tsr3 utp25 utp3 utp4 utp6 wdr3 wdr43 wdr46
